Organism: Homo sapiens
Source: MSigDB 2026.2.Hs, GO biological process

Members (41):
- HDAC3 (histone deacetylase 3)
- BCCIP (BRCA2 and CDKN1A interacting protein)
- MISP (mitotic spindle positioning)
- ZW10 (zw10 kinetochore protein)
- MAPRE1 (microtubule associated protein RP/EB family member 1)
- KAT5 (lysine acetyltransferase 5)
- GPSM1 (G protein signaling modulator 1)
- CDK5RAP2 (CDK5 regulatory subunit associated protein 2)
- KIF25 (kinesin family member 25)
- DCTN1 (dynactin subunit 1)
- ARHGEF2 (Rho/Rac guanine nucleotide exchange factor 2)
- SKA2 (spindle and kinetochore associated complex subunit 2)
- PAFAH1B1 (platelet activating factor acetylhydrolase 1b regulatory subunit 1)
- LLGL2 (LLGL scribble cell polarity complex component 2)
- DYNLT1 (dynein light chain Tctex-type 1)
- SKA3 (spindle and kinetochore associated complex subunit 3)
- GPSM2 (G protein signaling modulator 2)
- SAPCD2 (suppressor APC domain containing 2)
- ITGB1 (integrin subunit beta 1)
- UBXN2B (UBX domain protein 2B)
- NDEL1 (nudE neurodevelopment protein 1 like 1)
- NUMA1 (nuclear mitotic apparatus protein 1)
- GNAI1 (G protein subunit alpha i1)
- SPDL1 (spindle apparatus coiled-coil protein 1)
- INSC (INSC spindle orientation adaptor protein)
- HTT (huntingtin)
- ANKFN1 (ankyrin repeat and fibronectin type III domain containing 1)
- CLASP1 (cytoplasmic linker associated protein 1)
- SKA1 (spindle and kinetochore associated complex subunit 1)
- INPPL1 (inositol polyphosphate phosphatase like 1)
- GJA1 (gap junction protein alpha 1)
- NDC80 (NDC80 kinetochore complex component)
- MAP4 (microtubule associated protein 4)
- MOS (MOS proto-oncogene, serine/threonine kinase)
- ENKD1 (enkurin domain containing 1)
- CCDC66 (coiled-coil domain containing 66)
- NSFL1C (NSFL1 cofactor)
- PKHD1 (PKHD1 ciliary IPT domain containing fibrocystin/polyductin)
- NDE1 (nudE neurodevelopment protein 1)
- CENPA (centromere protein A)
- LLGL1 (LLGL scribble cell polarity complex component 1)

Set: GOBP_ESTABLISHMENT_OF_SPINDLE_ORIENTATION
establishment of spindle orientation
Exact source: GO:0051294
